positive regulation of ERK1 and ERK2 cascade (GO:0070374)
Mus musculus, miEAA, GO Annotations indirect mature

microRNAs (301):
mmu-miR-17-5p, mmu-miR-7008-3p, mmu-miR-33-5p, mmu-miR-669h-3p, mmu-miR-216b-5p, mmu-miR-101a-3p, mmu-miR-466c-5p, mmu-miR-1960, mmu-miR-3085-3p, mmu-miR-138-5p, mmu-miR-328-3p, mmu-miR-3473c, mmu-miR-3087-3p, mmu-miR-466a-5p, mmu-miR-16-5p, mmu-miR-146b-5p, mmu-miR-23b-3p, mmu-miR-125b-1-3p, mmu-miR-1927, mmu-miR-204-5p, mmu-miR-466c-3p, mmu-miR-466i-3p, mmu-miR-466p-3p, mmu-miR-425-5p, mmu-miR-1187,
mmu-miR-344f-3p, mmu-miR-881-3p, mmu-miR-675-3p, mmu-miR-539-5p, mmu-miR-466j, mmu-miR-19b-3p, mmu-miR-3082-5p, mmu-miR-1264-3p, mmu-miR-3971, mmu-miR-466f-3p, mmu-miR-93-5p, mmu-miR-509-5p, mmu-miR-302b-3p, mmu-miR-30a-5p, mmu-miR-224-5p, mmu-miR-721, mmu-miR-145a-5p, mmu-miR-703, mmu-miR-29b-1-5p, mmu-miR-212-3p, mmu-miR-106b-5p, mmu-miR-486a-5p, mmu-miR-669f-3p, mmu-miR-743a-3p, mmu-miR-148a-3p,
mmu-miR-146a-3p, mmu-miR-344d-3p, mmu-miR-654-3p, mmu-miR-466a-3p, mmu-miR-20b-5p, mmu-miR-714, mmu-miR-125b-2-3p, mmu-miR-200c-3p, mmu-miR-7b-5p, mmu-miR-3086-3p, mmu-miR-3110-5p, mmu-miR-758-3p, mmu-miR-1199-5p, mmu-miR-677-5p, mmu-miR-3057-3p, mmu-miR-320-3p, mmu-miR-150-5p, mmu-miR-338-5p, mmu-miR-205-5p, mmu-miR-20a-5p, mmu-miR-139-5p, mmu-miR-465a-5p, mmu-miR-412-3p, mmu-miR-30e-5p, mmu-miR-466f-5p,
mmu-miR-1981-5p, mmu-miR-653-5p, mmu-miR-133a-3p, mmu-miR-742-3p, mmu-miR-673-5p, mmu-miR-135a-5p, mmu-miR-450b-3p, mmu-miR-301a-3p, mmu-miR-181a-5p, mmu-miR-877-5p, mmu-miR-340-5p, mmu-miR-511-3p, mmu-miR-342-3p, mmu-miR-494-3p, mmu-miR-466h-5p, mmu-miR-761, mmu-miR-345-3p, mmu-miR-6902-3p, mmu-miR-3100-5p, mmu-miR-301b-3p, mmu-miR-1a-3p, mmu-miR-466b-3p, mmu-miR-34a-3p, mmu-miR-126a-3p, mmu-miR-30c-5p,
mmu-miR-503-5p, mmu-miR-743b-3p, mmu-miR-384-3p, mmu-miR-1894-5p, mmu-miR-24-3p, mmu-miR-463-3p, mmu-miR-410-5p, mmu-miR-3473a, mmu-miR-26b-5p, mmu-miR-1895, mmu-miR-1192, mmu-miR-29b-3p, mmu-miR-1964-5p, mmu-miR-324-3p, mmu-miR-1251-5p, mmu-miR-1896, mmu-miR-129-2-3p, mmu-miR-346-3p, mmu-miR-31-5p, mmu-miR-295-3p, mmu-let-7b-5p, mmu-miR-292a-3p, mmu-miR-223-3p, mmu-miR-466d-5p, mmu-miR-466k,
mmu-miR-495-3p, mmu-miR-501-5p, mmu-miR-25-3p, mmu-miR-217-5p, mmu-miR-380-3p, mmu-miR-200a-3p, mmu-miR-709, mmu-miR-467a-5p, mmu-miR-499-5p, mmu-miR-34b-5p, mmu-miR-362-3p, mmu-miR-465c-5p, mmu-miR-706, mmu-miR-185-5p, mmu-miR-466i-5p, mmu-miR-106a-5p, mmu-miR-466q, mmu-miR-26a-1-3p, mmu-miR-717, mmu-miR-3084-3p, mmu-miR-339-3p, mmu-miR-3065-5p, mmu-miR-122-5p, mmu-miR-181b-1-3p, mmu-miR-381-3p,
mmu-miR-466n-5p, mmu-miR-29b-2-5p, mmu-miR-702-3p, mmu-miR-5127, mmu-miR-290a-5p, mmu-miR-466o-3p, mmu-miR-10a-5p, mmu-miR-297b-3p, mmu-miR-3097-5p, mmu-miR-291b-3p, mmu-miR-466b-5p, mmu-miR-124-5p, mmu-miR-3064-5p, mmu-miR-1897-5p, mmu-miR-141-3p, mmu-miR-5116, mmu-miR-29a-3p, mmu-miR-3964, mmu-miR-1983, mmu-miR-23a-5p, mmu-miR-144-3p, mmu-miR-335-3p, mmu-miR-541-5p, mmu-miR-3090-3p, mmu-miR-10b-5p,
mmu-miR-544-5p, mmu-miR-465b-5p, mmu-miR-665-3p, mmu-miR-294-3p, mmu-miR-323-3p, mmu-miR-129-5p, mmu-miR-466m-5p, mmu-miR-140-5p, mmu-miR-297b-5p, mmu-miR-200b-3p, mmu-miR-3088-3p, mmu-miR-129-1-3p, mmu-miR-1933-3p, mmu-miR-27b-3p, mmu-miR-146a-5p, mmu-miR-152-3p, mmu-miR-34a-5p, mmu-miR-741-3p, mmu-miR-568, mmu-miR-142a-3p, mmu-miR-291a-3p, mmu-miR-339-5p, mmu-miR-201-5p, mmu-miR-218-5p, mmu-miR-1843a-5p,
mmu-miR-467f, mmu-miR-296-3p, mmu-let-7i-5p, mmu-miR-203-3p, mmu-miR-669m-5p, mmu-miR-1198-5p, mmu-miR-696, mmu-miR-362-5p, mmu-miR-149-5p, mmu-miR-130a-3p, mmu-miR-18a-5p, mmu-miR-2139, mmu-miR-21a-5p, mmu-miR-128-3p, mmu-miR-1298-5p, mmu-miR-148b-3p, mmu-miR-98-5p, mmu-miR-27a-3p, mmu-miR-7026-3p, mmu-miR-1b-5p, mmu-miR-5125, mmu-miR-882, mmu-miR-5101, mmu-miR-539-3p, mmu-miR-136-5p,
mmu-miR-466e-3p, mmu-miR-672-3p, mmu-miR-297a-5p, mmu-miR-3473d, mmu-miR-669n, mmu-miR-19a-3p, mmu-miR-292a-5p, mmu-miR-592-5p, mmu-miR-669b-5p, mmu-miR-374b-5p, mmu-miR-290a-3p, mmu-miR-3471, mmu-miR-297c-5p, mmu-miR-6393, mmu-miR-219a-5p, mmu-miR-124-3p, mmu-miR-298-5p, mmu-miR-338-3p, mmu-miR-467g, mmu-miR-466l-5p, mmu-miR-2183, mmu-miR-17-3p, mmu-miR-105, mmu-miR-9-5p, mmu-miR-669m-3p,
mmu-miR-3081-3p, mmu-miR-431-5p, mmu-miR-26a-5p, mmu-miR-3074-2-3p, mmu-miR-365-3p, mmu-miR-34c-5p, mmu-miR-3097-3p, mmu-miR-5113, mmu-miR-302d-3p, mmu-miR-211-5p, mmu-miR-182-5p, mmu-miR-1197-3p, mmu-miR-363-3p, mmu-miR-466m-3p, mmu-miR-369-3p, mmu-miR-1953, mmu-miR-1943-5p, mmu-miR-344e-3p, mmu-miR-466e-5p, mmu-miR-466p-5p, mmu-miR-410-3p, mmu-miR-466n-3p, mmu-miR-378b, mmu-miR-466o-5p, mmu-miR-433-3p,
mmu-miR-1903, mmu-miR-1958, mmu-miR-130b-3p, mmu-miR-125b-5p, mmu-miR-1971, mmu-miR-669e-5p, mmu-miR-343, mmu-miR-466d-3p, mmu-miR-214-3p, mmu-miR-181b-5p, mmu-miR-210-3p, mmu-miR-1224-5p, mmu-miR-669k-3p, mmu-miR-199a-5p, mmu-miR-302a-3p, mmu-miR-15a-5p, mmu-miR-329-3p, mmu-miR-687, mmu-miR-466l-3p, mmu-miR-669c-3p, mmu-miR-5135, mmu-miR-674-5p, mmu-miR-216a-5p, mmu-miR-377-3p, mmu-let-7e-5p,
mmu-miR-3090-5p
